Transcription factor: SKOR2 (SKI family transcriptional corepressor 2)
Species: Homo sapiens
Database: ChEA3 tissue library, pancreas
Content: genes co-expressed with the factor in samples of this tissue

Co-expressed genes (300):
RP11-368M16.10, DUX4L4, AC118758.1, GSG1L, TSPY2, TSPY1, DUX4L8, GAS2L1P1, SAPCD2P4, CICP19, FAM90A23, FAM90A7, AC009947.2, FAM90A10, GDF2, SAPCD2P1, RP11-358N4.3, REXO1L2P, TSPY11P, DUX4L25, NUGGC, GRAMD4P4, DUX4L18, FAM231A, PPP1R26P3,
AC007322.1, SPPL2C, FAM197Y1P, RP11-483E23.4, DUX4L19, AC010141.6, DRD5P2, FAM90A12, CLEC18C, AC007322.3, DUX4L16, GRAMD4P1, ELOA3P, SLC20A1P3, SLC38A9, KRTAP2-1, FAM197Y8, RP11-56P9.10, PPP1R26P5, ABHD17AP7, CSPG4P13, RP11-546B8.6, GU182352.1, POM121L12, GPR31,
MZB1, EVX2, FAM90A13, RP11-822E23.5, CSPG4P4Y, FAM90A24, ANHX, AC007322.7, USP17L9P, RP11-427G18.1, AC103564.6, ADAM6, PRM2, DUX4L17, AC007967.2, CDC27P3, RP11-583F24.4, RP5-862K6.4, FAM8A2P, KRTAP10-5, BBS5, RP11-19P22.7, RP11-192H23.4, SAMD13, TLX2,
DUX4L46, BCAR1P1, TTTY25P, CICP26, DUX4L26, TUBB1P2, ZFPM2, TBPL2, GPR139, AC009299.5, IGHV3-75, POTEB3, TSPY20P, RP11-775L16.1, OTOF, FOXN1, MS4A4E, FOXI2, GTF2IP13, GOLGA8DP, OTP, RP11-564C4.4, TSPY23P, KNCN, ADAMTS7P1,
RIMBP3, SKOR1, METTL21A, KRT3, ELOA2, CLEC18A, NPAP1P7, RILPL2, RP11-69H7.2, RP11-554D14.1, AC005034.2, RP6-149D17.1, LPAL2, DUX4, OR4M1, AMDHD1, SLC20A1P2, PRAMEF22, CTD-2302A16.2, RP11-285M22.2, LELP1, KRTAP10-9, TSSC2, ACTL7B, FEM1AP3,
CCND3P2, UBQLN4P2, OR2T7, GS1-388B5.6, BCRP2, SPDYE15, FOXN4, MAS1LP1, AC006335.10, BCAP31P2, OPN4, BSNDP4, TBC1D3JP, SCAND3, AF238378.7, PHKG1P1, VENTXP5, TNRC18P1, CLXN, FLYWCH1P1, FEM1AP4, RP11-24M17.5, FEM1A, BLTP3A, SPATA31D4,
DUX4L32, REXO1L3P, LRRTM4, IFNL4, HDGFL1, STARP1, AQP7, RP11-536C10.14, AC009299.4, TSPY9, CYP4F9P, SAPCD2P2, EEF1A1P7, NKAIN1P1, RP11-548K12.13, NDUFB1, CRYGFP, CES3, ST8SIA1, RP11-347H15.6, USP17L14P, RP11-347H15.1, MYOD1, AC006335.6, ELK1P1,
OTOG, DMRTB1, MFRP, C15orf40, SIRPB1, SPAG11A, CICP20, MTCO1P1, RP11-294C11.9, NPAP1P6, RP11-863N1.4, CHRNA4, OR4K16P, AC008132.13, ST6GALNAC2P1, PNMA8B, ADCY9, C1QL1P1, AC130709.1, CYP21A2, ELL2P2, NANOS2, CICP4, CLEC4E, GARIN3,
CICP1, PWWP2AP1, LRTM2, TMEM235, RP11-81M19.1, TSPY25P, CLUHP1, CABP1, C1QTNF9, RP11-962G15.2, OR1I1, OR2M5, DUX4L33, OR10N1P, SLC25A40, MICA, NDUFB8P1, FEM1AP2, LRIT1, PCDH8P1, FYB2, ADAMTS7P3, LORICRIN, RIMS1, PRAMEF30P,
MED9, ZIC4, CDY17P, CNN2P7, CSKMT, RP11-763B22.7, AC144838.3, TSPY3, LYZL6, CICP11, AC010141.1, SPATA31E2P, SUCLG2P4, RP11-313I2.5, RP11-613E4.5, KRT73, RCC2P2, C12orf60, CHEK2P2, ABCG4, CDH16, OR2M3, RP11-395C17.1, SCN4A, IRX1P1,
PATE2, AIRE, SLC22A12, NOS2P1, SHANK1, TPRX2, RP11-1023L17.2, IGHVII-26-2, LCE4A, INMT, MS4A6A, CHAT, RP11-241I20.4, SLC22A20P, CT476828.20, RP11-395E19.4, PRR23B, DNM1P34, MRGPRX4, OR5A2, KRTAP10-4, CHMP1AP1, RP11-10O17.1, PABIR3, REXO1L8P,
RP5-947P14.2, OR5D3, OR2W5, RP3-359N14.1, OR51A9P, CCT8L1P, LINC02898, KRT71, PLA2G2F, LMAN1L, KCNJ12, OSBPL10, KLHL40, AC114783.1, CEND1P1, SLC7A15P, ACKR5, TNRC18P2, ELOA3DP, FAM166AP10, RP11-74K11.1, HTR3D, RP11-308D16.2, RAX, TMEM132E
